Organism: Mus musculus
Source: Alliance of Genome Resources curated wild-type expression
Aspect: anatomical structure

Genes expressed here (1):
- Gdf5 (growth differentiation factor 5): (TS22, RNA in situ) PMID:9012517

Structure: T4 rib cartilage condensation
Identifier: EMAPA:19413
Parent terms: part of rib cartilage condensation
